Organism: Canis lupus familiaris
Source: Gene Ontology annotations
Aspect: cellular component
Evidence codes: IEA electronic annotation

Genes annotated directly (2):
- MICOS13 (mitochondrial contact site and cristae organizing system subunit 13): located in, IEA
- MICU1 (mitochondrial calcium uptake 1): located in, IEA

GO term: mitochondrial crista junction
A tubular structure of relatively uniform size that connects a mitochondrial crista to the mitochondrial inner boundary membrane.
Identifier: GO:0044284
Synonyms: crista junction; cristae junction
Parent terms: is a organelle membrane contact site; part of mitochondrial inner membrane
